Disease: heavy drinking
Species: Homo sapiens
Database: DisGeNET, curated associations
UMLS: C0687132
Class: Mental or Behavioral Dysfunction

Associated genes (6):
- GRIK1 (glutamate ionotropic receptor kainate type subunit 1): score 0.32; PSYGENET; 2 papers
- PON1 (paraoxonase 1): score 0.31; PSYGENET; 2 papers
- GHRL (ghrelin and obestatin prepropeptide): score 0.31; PSYGENET; 1 papers
- MIR143 (microRNA 143): score 0.31; PSYGENET; 1 papers
- MIR203A (microRNA 203a): score 0.31; PSYGENET; 1 papers
- HTR3A (5-hydroxytryptamine receptor 3A): score 0.30; PSYGENET; 1 papers
